Organism: Mus musculus
Source: miEAA, miRPathDB GO Biological process mature

microRNAs (2):
mmu-miR-1948-3p, mmu-miR-568

microRNA set: positive regulation of microglial cell activation
